Organism: Gallus gallus
Source: Gene Ontology annotations
Aspect: molecular function
Evidence codes: IEA electronic annotation

Genes annotated directly (2):
- TAP1 (transporter 1, ATP binding cassette subfamily B member, MHCB region): enables, IEA
- TAP2 (transporter 2, ATP binding cassette subfamily B member, MHCB region): enables, IEA

GO term: MHC class Ib protein binding
Binding to a major histocompatibility complex class Ib molecules.
Identifier: GO:0023029
Parent terms: is a MHC protein binding
